Organism: Homo sapiens
Source: miEAA, miRTarBase mature

microRNAs (28):
- hsa-miR-1295b-5p
- hsa-miR-1912-3p
- hsa-miR-1915-3p
- hsa-miR-329-3p
- hsa-miR-331-3p
- hsa-miR-362-3p
- hsa-miR-383-5p
- hsa-miR-3941
- hsa-miR-412-3p
- hsa-miR-4485-5p
- hsa-miR-4712-5p
- hsa-miR-4722-3p
- hsa-miR-4789-3p
- hsa-miR-5189-3p
- hsa-miR-5689
- hsa-miR-5694
- hsa-miR-603
- hsa-miR-642a-3p
- hsa-miR-642b-3p
- hsa-miR-6727-3p
- hsa-miR-6752-3p
- hsa-miR-6754-3p
- hsa-miR-6764-5p
- hsa-miR-6801-3p
- hsa-miR-6802-3p
- hsa-miR-6810-3p
- hsa-miR-770-5p
- hsa-miR-8485

microRNA set: KCNJ12
